Set: Erlotinib BOSS
Species: Homo sapiens
Database: Enrichr library DSigDB
Set type: genes related to a drug: targets, kinase assay hits, perturbation signatures and literature links
Resource: http://tanlab.ucdenver.edu/DSigDB/DSigDBv1.0/

Genes (98):
ABCA1 ABCG2 ACIN1 AHR AKR1B1 ALK AR ATP8A2 AURKB BCL2 BID BRCA1 CASP3 CCNB1 CDCA7L CDH2 CDKN2A CDT1 CEACAM3 CIP2A CLK4 COG3 CSF2 CYGB CYP19A1
CYP2C8 CYREN DDR2 DECR1 EGF EGFR EIF4A1 ELF3 EML4 EPHB2 ERBB2 ERBB3 ERBB4 ESR1 FLT1 GAK GYPE H2AX HLP HRAS IGF1R IGFBP1 IGLL3P IL6 JAK2
KDR KIT KRT19 KRT6B LDHA MAP3K1 MAPK3 MET MMP9 MTOR MYC NFE2L2 NR3C1 NRG1 NUCLEOLIN OPTN PARP2 PAX3 PCNA PCSK9 PGP PGR PIK3CD PLXNA3 PPARG
PR@ PTEN PTK2B RASGRF1 ROS1 RPN2 SCARNA5 SH3PXD2A SLC22A3 SLK SMC3 SMUG1 SRC STAT3 TDP1 TFE3 TP53 TSC1 TYMS VEGFA VIM YES1 ZHX2
